Organism: Mus musculus
Source: Enrichr library Allen Brain Atlas
Set type: genes expressed above or below the brain average in a brain structure
Resource: http://www.brain-map.org/

Up-regulated or higher (301):
Abcc9, Accs, Acp2, Adamts1, Adcy6, Adcyap1, Agrp, Aimp2, Alkbh3, Alox12, Alppl2, Amigo2, Anks6, Ano1, Ap4m1, Appbp2, Ar, Arg1, Arhgap36, Arl6, Arr3, Art4, Asb4, Atg10, Atoh1,
Avp, Axl, Baiap2l2, Bcl2l10, Bcl2l14, Brd1, Brd3, C11ORF85, C11ORF91, C14ORF119, C16ORF52, C19ORF47, C21ORF62, C2ORF49, C2ORF68, C6ORF211, C8ORF37, Camsap1, Cav1, Cbx5, Ccn4, Ccnb1, Cd320, Cd44, Cd8b1,
Cdh4, Cdhr2, Cdk20, Cfd, Chrm5, Clcc1, Cldn22, Cln3, Clrn3, Cnn2, Col5a2, Colec11, Coq8b, Cpa1, Crabp1, Cst11, Csta1, Ctss, Cul7, Cxcl10, Cxcl13, Cyp26a1, Dcxr, Ddx19b, Ddx39b,
Ddx55, Dhcr7, Dio2, Disp3, Dlx1, Dnajc16, Dnase2a, Dpm3, Dync2h1, Ears2, Efhd1, Efna5, Egf, Eno4, Erlin2, Erp29, Esr1, Esyt3, Ets2, F3, Fam53a, Fastkd5, Fbxl12, Fbxo10, Fbxo8,
Fcgr2b, Fcrla, Fezf1, Foxb1, Frg1, Frzb, Fzd5, G3bp1, G6pc1, Gabrq, Gal, Galnt1, Gatc, Gba1, Gca, Get1, Ghrh, Glod5, Gna15, Gnai2, Golga5, Gpc3, Gpc4, Gpr101, Gpr149,
Gpr35, Gpr85, Gpx3, Grap2, Gsta3, Gtf2h1, Gtf2h2, Ngb, Hdac7, Hdc, Hemgn, Hes7, Hook3, Hoxd10, Htr3b, Hyal1, Ifit1bl2, Il13ra1, Il17b, Il27ra, Insl5, Ints9, Isl1, Islr, Itgb5,
Itih3, Kcna5, Kcnv2, KIAA0895, Kiss1, Kiss1r, Kmt5c, Kprp, Lars2, Lgals2, Lman1l, Lox, Lrrc42, Mael, Mageb16, Magel2, Marco, Masp2, Mcm4, Me2, Meox2, Mesd, Mki67, Mlana, Mlc1,
Mpo, Mpzl2, Mrgprx2, Mtm1, Mtmr10, Myl12b, Myo1f, N4bp2l1, NAT6, Nenf, Nipsnap3a, Nlrp5, Nlrx1, Nol3, Npy1r, Nr5a1, Nt5dc2, Nubp2, Nupr1, Odad1, Odad4, Otp, Oxnad1, Oxt, P2ry6,
Pak3, Pcdhb14, Pcdhb2, Pcsk1, Pcsk1n, Pcyox1, Pdia2, Pdik1l, Peg10, Pgr, Pkd1l1, Plac8l1, Plagl1, Plcd1, Plxnc1, Pmch, Poldip3, Polr2c, Pomc, Popdc1, Prkd3, Prkg2, Prpf3, Prpsap1, Psma8,
Pts, Rab27a, Rabl2, Rccd1, Retn, Rgs3, Ripk3, Rnf138, Rnf139, Rnh1, Rnps1, Rpl3l, Rpp21, Rps12, Rps7, Rrh, Rsu1, S100pbp, Scara5, Sdc2, Sdc4, Sell, SERPINA3, Sft2d2, Sgpp1,
Slamf1, Slc17a2, Slc22a13, Slc25a32, Slc26a8, Slc2a4, Slc35e4, Slc5a11, Slc6a6, Smc5, Smtn, Spint1, Spint2, Sptlc3, Ssbp4, Stat3, Stat5b, Taf9b, Tars1, TAS2R40, Tbrg4, Thap1, Thsd1, Tmem161b, Tmem176a,
Tmem176b, Tmem190, Tmem209, Tmem219, Tmprss11d, Tnrc6a, Trim28, Trip4, Trp53rkb, Tubg2, Ube2q2, Vat1, Vav1, Vil1, Vma22, Vps11, Vps13c, Vps37c, Washc4, Xpc, Zfp128, Zfp263, Zfp346, Zfp64, Zfyve19,
Zscan10

Down-regulated or lower (300):
Acox3, Acvrl1, Adprhl1, Afap1, Agk, Akr1e1, Anks1, Arhgap44, Arhgef3, Asap1, Asb13, Asxl1, Atp5mc3, Atp5mg, Borcs8, C11ORF87, C11ORF95, C12ORF5, C14ORF2, C15ORF61, C18ORF32, C1ORF131, C1ORF216, C3ORF17, C4ORF36,
Cacng7, Cadm4, Cadps, Camk1d, Capn5, Ccdc85b, Ccdc91, Ccdc92, Cd207, CDK11A, Cdk16, Cdk5, Cerk, Chlsn, Chm, Cisd1, Ckm, Cltc, Coro6, Cox5a, Cox6a1, Coxfa4, Cpeb3, Cplx1, Cxxc5,
Dcaf6, Ddx1, Dexi, Dnajc12, Dock9, Dscam, Dync1li2, Efr3a, Ehd3, Eif1ax, Elavl2, Eml1, Eno3, Extl2, Fabp2, Fam131b, Fbxo7, Fbxw7, Fkbp8, Flt3, Fmr1, Fn3k, Fndc5, Galnt6, Glrx,
Gls2, Gpr158, Gspt1, Gucy1a2, Heg1, Hmx2, Hnrnpk, Hsd17b7, Hspd1, Ier5l, Iffo1, Igf1r, Il17a, Impa1, Inpp5e, Inpp5j, Ints5, Ipo7, Ipo8, Kcna1, Kcnab3, Kcnc3, Kcnj11, Kcnk1, Kcns2,
Kdm3b, Khdrbs1, KIAA1217, KIAA1522, Klf13, Klhl38, Klhl4, Krt12, Krt222, Dld, Lgi2, Lin52, Lin7a, Llgl1, LOC100132146, LOC101928220, Lrig2, Lrrc59, Ltb, Lzts2, Map1lc3b, Map3k13, Mapk8, Max, Mbd3,
Mdga1, Meis2, Mfap3l, Mgst3, Mindy3, Mllt6, Mob4, Mphosph8, Mrpl3, Mrpl34, Mrps18a, Mrs2, Mtch2, Mtg1, Myo18a, Mypop, Naa50, Nacc2, Napg, Naxe, Ncapd3, Ndufa10, Ndufb5, Ndufv1, Ngrn,
Nhlrc1, Nkiras1, Nmnat2, Nprl3, Nrip3, Nrn1, Nsmce2, Nudt19, Nup188, Nxph1, Ola1, Osbp, Oxr1, Panx2, Park7, Parp1, pc, Pde4a, Pdhb, Pdhx, Pds5a, Pdzd2, Pex5l, Pgp, Pitrm1,
Polr1e, Ppp1cb, Ppp5c, Pptc7, Prdm2, Prpf40b, Prrt3, Psmc1, Psme4, Ptgfrn, Ptpre, Pttg1, Purb, Purg, Pygo1, Pygo2, Rab11fip5, Rab4a, Rabep1, Rai1, Ranbp1, Rapgef5, Rassf3, Rassf5, Rc3h1,
Rcbtb1, Reep1, Rgs6, Rgs7bp, Rhot1, Rnf103, Rnf145, Rpgrip1, Rps19bp1, Rrp9, Sack1d, Sclt1, Scn4b, Scn8a, Scrt1, Sdhd, Selenom, Serpinb6a, Sf3b4, Sgf29, Sgk2, Sgtb, Shroom2, Slc25a13, Slc25a25,
Slc45a1, Slc6a8, Smarcal1, Smchd1, Smyd2, Snx32, Sord, Sphkap, Spsb3, Srsf4, Ss18l2, St13, St3gal5, Stam, Star, Stk39, Strbp, Stxbp4, Supv3l1, Syt7, Taf1b, Taldo1, Tank, Tbc1d5, Tchhl1,
Timm10, Tjp1, Tlk1, Tlk2, Tmed5, Tmem25, Tmem26, Tmem98, Tnks, Tpi1, Tpr, Tradd, Trim14, Trim23, Trim37, Trmt2b, Trnp1, Trp53inp2, Ttc19, Ttc9, Ttll7, Tufm, Tulp1, Tyro3, Ubash3b,
Ube3c, Ube4b, Ugcg, Unc79, UQCRHL, Usp31, Vax2, Vgll3, Virma, Wars1, Ybx2, Ywhag, Zbtb38, Zfp212, Zfp451, Zfp462, Zfp526, Zfp608, Zfp629, Zfp804a, Zfp91, Zkscan3, Zmat4, ZNF397, Zranb1

Gene list: dorsal part of THyB
